GO term: histone deacetylase activity
Species: Homo sapiens
Database: Gene Ontology annotations
Description: Removal of an acetyl group from a lysine residue in a histone.
Identifier: GO:0004407
Synonyms: histone deacetylase activity (NAD-independent)
Parent terms: is a protein lysine deacetylase activity; is a histone modifying activity
Child terms with annotated genes: histone deacetylase activity, NAD-dependent (6); histone H3K deacetylase activity (4); histone H4K deacetylase activity (3); histone deacetylase activity, hydrolytic mechanism (11)
Aspect: molecular function
Evidence codes: EXP inferred from experiment; IBA biological aspect of ancestor; IDA direct assay; IEA electronic annotation; IMP mutant phenotype; ISS sequence or structural similarity; NAS non-traceable author statement; TAS traceable author statement

Genes annotated directly (18):
- HDAC1 (histone deacetylase 1): enables, IDA PMID:12590135; TAS PMID:12711221; IDA PMID:16762839; IMP PMID:17996965; 6 more
- HDAC10 (histone deacetylase 10): enables, IDA PMID:11739383; IDA PMID:11861901; TAS
- HDAC11 (histone deacetylase 11): enables, IEA; IBA
- HDAC2 (histone deacetylase 2): enables, IDA PMID:16642021; IDA PMID:28497810; EXP PMID:9885572; TAS; 3 more
- HDAC3 (histone deacetylase 3): enables, TAS PMID:10777477; TAS PMID:12711221; IMP PMID:16924111; IMP PMID:18326024; 3 more
- HDAC4 (histone deacetylase 4): enables, IDA PMID:10220385; IDA PMID:10869435; IDA PMID:12590135; IEA; 1 more
- HDAC5 (histone deacetylase 5): enables, IDA PMID:10220385; IDA PMID:10869435; IEA; IBA
- HDAC6 (histone deacetylase 6): enables, IDA PMID:10220385; IEA
- HDAC7 (histone deacetylase 7): enables, IEA; ISS; IBA
- HDAC8 (histone deacetylase 8): enables, TAS PMID:10748112; TAS PMID:12711221; IDA PMID:28497810; TAS; 2 more
- HDAC9 (histone deacetylase 9): enables, IDA PMID:11535832; IDA PMID:12590135; IEA; IBA
- MIER1 (MIER1 transcriptional regulator): contributes to, IDA PMID:28046085
- MIER2 (MIER family member 2): contributes to, IDA PMID:28046085
- MTA2 (metastasis associated 1 family member 2): enables, IEA
- SIRT1 (sirtuin 1): enables, EXP PMID:18485871
- SIRT2 (sirtuin 2): enables, IDA PMID:17488717; IEA
- SIRT4 (sirtuin 4): enables, IBA
- SUDS3 (SIN3A corepressor complex component SDS3): contributes to, IDA PMID:21239494

Shown not to apply (2):
- HDAC9 : enables, IDA PMID:10655483
- MIER3 (MIER family member 3): contributes to, IDA PMID:28046085

Complexes and other annotated entities (11):
- eNoSc complex: enables, IMP PMID:18485871
- MBD2/NuRD nucleosome remodeling and deacetylase complex: enables, IDA PMID:10444591
- MBD3/NuRD nucleosome remodeling and deacetylase complex: enables, IDA PMID:10444591
- MiDAC histone deacetylase complex, HDAC1 variant: enables, IDA PMID:25653165
- MIER1 histone deacetylase complex, HDAC1 variant: enables, IDA PMID:28046085
- MIER1 histone deacetylase complex, HDAC2 variant: enables, IDA PMID:28046085
- MIER2 histone deacetylase complex, HDAC1 variant: enables, IDA PMID:28046085
- MIER2 histone deacetylase complex, HDAC2 variant: enables, IDA PMID:28046085
- SIN3A histone deacetylase complex: enables, NAS PMID:22984288
- SIN3A histone deacetylase complex, ES cell-specific variant: enables, NAS PMID:22984288
- SIN3B histone deacetylase complex: enables, NAS PMID:22984288

Further genes annotated to more specific terms (4):
- SIRT7 (sirtuin 7)
- SIRT5 (sirtuin 5)
- SIRT3 (sirtuin 3)
- SIRT6 (sirtuin 6)
